PeBoW complex
Homo sapiens, Gene Ontology annotations

A protein complex that is involved in coordinating ribosome biogenesis with cell cycle progression. In human, it is composed of Pes1, Bop1, and WDR12; in Saccharomyces the proteins are known as Nop7p, Erb1 and Ytm1 respectively.

Identifier: GO:0070545
Parent terms: is a nuclear protein-containing complex; part of nucleolus; part of 90S preribosome
Aspect: cellular component
Evidence codes: IBA biological aspect of ancestor; IDA direct assay; IEA electronic annotation; IPI physical interaction

Genes annotated directly (3):
- WDR12 (WD repeat domain 12): part of, IDA PMID:16043514; IDA PMID:16738141; IDA PMID:17353269; IPI PMID:17353269; 1 more
- BOP1 (BOP1 ribosomal biogenesis factor): part of, IDA PMID:16043514; IDA PMID:16738141; IDA PMID:17353269; IPI PMID:17353269; 1 more
- PES1 (pescadillo ribosomal biogenesis factor 1): part of, IDA PMID:16043514; IDA PMID:16738141; IDA PMID:17353269; IPI PMID:17353269; 2 more
